UNC5B (Homo sapiens): relations recorded in MSigDB transcription factor motif sets

UNC5B has its expression controlled by ATP12A; ESRRA; HNF4A; HOXA5; LHX3; SF1; SP1; TCF3; VSX1.